Organism: Homo sapiens
Source: Harmonizome dataset HMDB Metabolites of Enzymes
Set type: metabolite
Association: protein-metabolite associations by manual literature curation
Measurement: association by literature curation

Genes (34):
- APOA1 (apolipoprotein A1)
- APOA4 (apolipoprotein A4)
- APOA5 (apolipoprotein A5)
- APOB (apolipoprotein B)
- APOC3 (apolipoprotein C3)
- APOE (apolipoprotein E)
- CD36 (CD36 molecule (CD36 blood group))
- CEL (carboxyl ester lipase)
- CES1 (carboxylesterase 1)
- CETP (cholesteryl ester transfer protein)
- CPT1A (carnitine palmitoyltransferase 1A)
- CPT1B (carnitine palmitoyltransferase 1B)
- CPT2 (carnitine palmitoyltransferase 2)
- DGAT1 (diacylglycerol O-acyltransferase 1)
- DGAT2 (diacylglycerol O-acyltransferase 2)
- LIPA (lipase A, lysosomal acid type)
- LIPC (lipase C, hepatic type)
- LIPE (lipase E, hormone sensitive type)
- LIPF (lipase F, gastric type)
- LIPG (lipase G, endothelial type)
- LPL (lipoprotein lipase)
- MGLL (monoglyceride lipase)
- MOGAT1 (monoacylglycerol O-acyltransferase 1)
- MOGAT2 (monoacylglycerol O-acyltransferase 2)
- MOGAT3 (monoacylglycerol O-acyltransferase 3)
- MTTP (microsomal triglyceride transfer protein)
- P4HB (prolyl 4-hydroxylase subunit beta)
- PLB1 (phospholipase B1)
- PNLIP (pancreatic lipase)
- PNLIPRP1 (pancreatic lipase related protein 1)
- PNLIPRP2 (pancreatic lipase related protein 2 (gene/pseudogene))
- PNPLA3 (patatin like domain 3, 1-acylglycerol-3-phosphate O-acyltransferase)
- PNPLA4 (patatin like domain 4, phospholipase and triacylglycerol lipase)
- SLC27A1 (solute carrier family 27 member 1)

Set: TG(20:3n6/18:4(6Z,9Z,12Z,15Z)/22:2(13Z,16Z))
Link: http://www.hmdb.ca/metabolites/HMDB53943
